Organism: Homo sapiens
Source: Harmonizome dataset HMDB Metabolites of Enzymes
Set type: metabolite
Association: protein-metabolite associations by manual literature curation
Measurement: association by literature curation

Genes (120):
AGK, AKAP13, ARAF, ARHGAP29, ARHGAP45, ARHGEF2, ARHGEF28, AWAT1, AWAT2, BRAF, CDC42BPA, CDC42BPB, CDC42BPG, CDIPT, CDS1, CDS2, CEL, CHN1, CHN2, CHPT1, CIT, DAGLA, DAGLB, DEF8, DGAT1,
DGAT2, DGAT2L6, DGKA, DGKB, DGKD, DGKE, DGKG, DGKH, DGKI, DGKK, DGKQ, DGKZ, GAL3ST1, GMIP, KSR1, KSR2, LIPC, LIPE, LIPF, LIPG, LPL, MOGAT1, MOGAT2, MOGAT3, MYO9A,
MYO9B, PCYT1A, PDZD8, PGS1, PITPNM1, PLCB1, PLCB2, PLCB3, PLCB4, PLCD1, PLCD3, PLCD4, PLCE1, PLCG1, PLCG2, PLCH1, PLCH2, PLCZ1, PLEKHM1, PLEKHM1P1, PLEKHM3, PLPP1, PLPP2, PLPP3, PNLIP,
PNLIPRP1, PNLIPRP2, PNLIPRP3, PNPLA2, PNPLA3, PNPLA4, PRKCA, PRKCB, PRKCD, PRKCE, PRKCG, PRKCH, PRKCI, PRKCQ, PRKCZ, PRKD1, PRKD2, PRKD3, RACGAP1, RAF1, RAPGEF2, RASGRP1, RASGRP2, RASGRP3, RASGRP4,
RASSF1, RASSF5, ROCK1, ROCK2, SGMS1, SGMS2, SNTG1, STAC, STAC2, STAC3, TNS2, TRPC3, TRPC6, TRPC7, UNC13A, UNC13B, UNC13C, VAV1, VAV2, VAV3

Set: DG(18:4(6Z,9Z,12Z,15Z)/20:3(5Z,8Z,11Z)/0:0)
Link: http://www.hmdb.ca/metabolites/HMDB07342
